# RING1 (ring finger protein 1) (part 7 of 9)

Organism: Homo sapiens
Source: GTRD 20.06
Method: at least one ChIP-seq meta-cluster of the factor in the promoter, -1000 to +100 bp from the transcription start site

Bound genes, continued:
LRRTM1, LRRTM3, LRSAM1, LRTM2, LRWD1, LSAMP, LSG1, LSINCT5, LSM1, LSM11, LSM12, LSM14A, LSM14B, LSM2, LSM3, LSM5, LSMEM1, LSP1, LSP1P2, LSR, LSS, LST1, LTA, LTAP1, LTB,
LTB4R2, LTBP1, LTBP2, LTBP3, LTBP4, LTBR, LTK, LTN1, LTO1, LTV1, LUARIS, LUC7L, LUC7L2, LUC7L3, LUCAT1, LUM, LURAP1, LUZP1, LUZP2, LY6E, LY6G5C, LY6G6D, LY6K, LY6S-AS1, LY75,
LY75-CD302, LY86, LY86-AS1, LY96, LYAR, LYLDT1, LYN, LYPD3, LYPD5, LYPD6B, LYPLA1, LYPLA2, LYRM1, LYRM4, LYRM7, LYRM9, LYSET, LYSMD1, LYSMD2, LYSMD3, LYSMD4, LYST, LZIC, LZTFL1, LZTR1,
LZTS1, LZTS2, LZTS3, M1AP, M6PR, MACC1-OT1, MACF1, MACIR, MACO1, MACROD1, MACROD2, MACROH2A1, MACROH2A2, MAD1L1, MAD2L1, MAD2L1BP, MAD2L2, MADCAM1, MADD, MAEA, MAEL, MAF, MAF1, MAFA, MAFF,
MAFG, MAFG-AS1, MAFTRR, MAG, MAGED1, MAGI1, MAGI1-IT1, MAGI2, MAGI2-AS3, MAGI3, MAGOH, MAGOH-DT, MAGOHB, MAHAC, MAIP1, MAJIN, MAK16, MAL, MAL2, MALAT1, MALSU1, MALT1, MALT1-AS1, MAML1, MAML3,
MAMSTR, MAN1A1, MAN1A2, MAN1B1, MAN1B1-DT, MAN1C1, MAN2A1, MAN2A2, MAN2B1, MAN2B2, MAN2C1, MANEA-DT, MANEAL, MANSC1, MAP10, MAP1A, MAP1B, MAP1LC3A, MAP1LC3B, MAP1LC3B2, MAP1LC3C, MAP1S, MAP2, MAP2K1, MAP2K2,
MAP2K3, MAP2K4, MAP2K4P1, MAP2K5, MAP2K5-DT, MAP2K6, MAP2K7, MAP3K1, MAP3K10, MAP3K11, MAP3K12, MAP3K13, MAP3K2, MAP3K2-DT, MAP3K20, MAP3K21, MAP3K3, MAP3K4, MAP3K4-AS1, MAP3K5, MAP3K7, MAP3K7CL, MAP3K8, MAP3K9, MAP3K9-DT,
MAP4, MAP4K1, MAP4K1-AS1, MAP4K2, MAP4K3, MAP4K3-DT, MAP4K4, MAP4K5, MAP6, MAP6D1, MAP7, MAP7-AS1, MAP7D1, MAPDA, MAPK1, MAPK10, MAPK11, MAPK13, MAPK14, MAPK15, MAPK1IP1L, MAPK3, MAPK6, MAPK7, MAPK8,
MAPK8IP2, MAPK8IP3, MAPK9, MAPK9-DT, MAPKAP1, MAPKAPK2, MAPKAPK5, MAPKAPK5-AS1, MAPKBP1, MAPRE1, MAPRE2, MAPRE3, MAPT, MARCHF10, MARCHF10-AS1, MARCHF10-DT, MARCHF11, MARCHF2, MARCHF3, MARCHF4, MARCHF5, MARCHF6, MARCHF6-DT, MARCHF7, MARCHF8,
MARCHF9, MARCKS, MARCKSL1, MARCOL, MARF1, MARK1, MARK2, MARK2P10, MARK2P14, MARK2P5, MARK3, MARK3P1, MARK4, MARS1, MARVELD2, MARVELD3, MAS1LP1, MASP1, MAST1, MAST2, MAST4, MASTL, MAT1A, MATCAP1, MATCAP2,
MATK, MATN1-AS1, MATN2, MATN3, MATN4, MATR3, MAU2, MAVS, MAX, MAX-AS1, MAZ, MB, MB21D2, MBD1, MBD3, MBD3L1, MBD4, MBD5, MBD6, MBIP, MBL1P, MBL3P, MBLAC1, MBNL1, MBNL3,
MBOAT1, MBOAT2, MBOAT7, MBP, MBTD1, MBTPS1, MC1R, MC5R, MCAM, MCAT, MCC, MCCC1, MCCC2, MCCD1P1, MCEE, MCEMP1, MCF2L, MCF2L2, MCF2L2P1, MCFD2, MCFD2-AS1, MCHR1, MCHR2, MCHR2-AS1, MCIDAS,
MCL1, MCM10, MCM2, MCM3AP, MCM3AP-AS1, MCM4, MCM5, MCM6, MCM8, MCM8-AS1, MCM9, MCMBP, MCMDC2, MCOLN1, MCOLN2, MCOLN3, MCPH1, MCPH1-DT, MCRIP1, MCRIP2, MCRIP2P2, MCRS1, MCTP1, MCTP2, MCTS2,
MCU, MCUB, MCUR1, MDC1, MDC1-AS1, MDFIC, MDGA1, MDGA2, MDH1, MDH1B, MDH2, MDK, MDM2, MDM4, MDN1, MDP1, MDS2, ME2, ME3, MEA1, MEAF6, MEAK7, MECOM, MECP2, MECR,
MED1, MED10, MED12L, MED13, MED13L, MED15, MED15P6, MED17, MED18, MED19, MED20, MED21, MED22, MED23, MED24, MED26, MED27, MED28, MED28-DT, MED30, MED31, MED4, MED6, MED8, MEF2A,
MEF2C, MEF2C-AS2, MEF2D, MEFV, MEG3, MEGF10, MEGF11, MEGF8, MEGF9, MEI1, MEIG1, MEIKIN, MEIOB, MEIOC, MEIOSIN, MEIS1, MEIS2, MELK, MELTF, MELTF-AS1, MEMO1, MEMO1P4, MEOX2, MEPCE, MERTK,
MESD, MESDP1, MESP1, MESP2, MEST, MET, METAP1, METAP1D, METAP2, Metazoa_SRP, METRN, METTL1, METTL13, METTL14, METTL14-DT, METTL15, METTL16, METTL17, METTL18, METTL21AP1, METTL22, METTL23, METTL25, METTL25B, METTL27,
METTL2A, METTL2B, METTL3, METTL4, METTL5, METTL6, METTL8, METTL9, MEX3B, MEX3D, MFAP1, MFAP2, MFAP3, MFAP4, MFF, MFF-DT, MFGE8, MFN1, MFN2, MFSD1, MFSD11, MFSD12, MFSD2B, MFSD6, MGA,
MGAM, MGAM2, MGAT1, MGAT2, MGAT4A, MGAT4C, MGAT4D, MGAT4EP, MGAT5, MGAT5B, MGC12916, MGC16275, MGLL, MGME1, MGMT, MGRN1, MGST1, MGST2, MGST3, MIA2, MIA2-AS1, MIA3, MIAT, MIATNB, MIB1,
MIB2, MICA, MICA-AS1, MICAL1, MICAL2, MICAL3, MICALL1, MICALL2, MICB, MICF, MICOS10-DT, MICOS13, MICU1, MICU2, MICU3, MIDEAS, MIDEAS-AS1, MIDN, MIEF1, MIEF2, MIER1, MIER2, MIER3, MIF, MIF4GD,
MIF4GD-DT, MIGA1, MIGA2, MILIP, MILR1, MIMS1, MIMS2, MINDY1, MINDY2, MINDY2-DT, MINDY4, MINDY4B, MINK1, MIOS, MIP, MIPEP, MIPOL1, MIR1-1HG, MIR100HG, MIR103A2, MIR103B2, MIR106B, MIR1207, MIR1231, MIR1237,
MIR124-1HG, MIR124-2HG, MIR1244-3, MIR1256, MIR125B1, MIR1260B, MIR1266, MIR1268A, MIR1269B, MIR1275, MIR1276, MIR1282, MIR1284, MIR1285-1, MIR1289-2, MIR129-2, MIR1290, MIR1291, MIR1293, MIR1301, MIR1302-3, MIR1302-8, MIR130A, MIR130AHG, MIR134,
MIR136, MIR137HG, MIR138-1, MIR140, MIR145, MIR148A, MIR148B, MIR152, MIR153-1, MIR1538, MIR155HG, MIR17HG, MIR181A2HG, MIR1827, MIR184, MIR187, MIR190B, MIR191, MIR193A, MIR193B, MIR193BHG, MIR194-2HG, MIR196A2, MIR200A, MIR200B,
MIR200CHG, MIR2052HG, MIR205HG, MIR206, MIR210, MIR210HG, MIR211, MIR2113HG, MIR2116, MIR212, MIR218-1, MIR218-2, MIR219A1, MIR2276, MIR2278, MIR22HG, MIR2467, MIR25, MIR299, MIR301B, MIR3074, MIR30D, MIR3124, MIR3125, MIR3126,
MIR3127, MIR3131, MIR3135B, MIR3141, MIR3142HG, MIR3143, MIR3147HG, MIR3150BHG, MIR3153, MIR3158-1, MIR3158-2, MIR3167, MIR3180-4, MIR3180-5, MIR3181, MIR3182, MIR3185, MIR3189, MIR3194, MIR3195, MIR3198-1, MIR3199-2, MIR31HG, MIR320B1, MIR323B,
MIR326, MIR329-1, MIR335, MIR340, MIR345, MIR346, MIR34AHG, MIR34B, MIR34C, MIR3529, MIR3609, MIR3613, MIR3616, MIR3619, MIR3621, MIR3622B, MIR3659, MIR3659HG, MIR365BHG, MIR3661, MIR3665, MIR3678, MIR3680-2, MIR3681, MIR3681HG,
MIR3682, MIR3686, MIR3689B, MIR3689D2, MIR3689E, MIR3689F, MIR370, MIR376A1, MIR376A2, MIR376B, MIR378A, MIR378B, MIR378C, MIR378D2HG, MIR378F, MIR378J, MIR3912, MIR3913-1, MIR3914-1, MIR3928, MIR3929, MIR3934, MIR3935, MIR3936HG, MIR3939,
MIR3943, MIR411, MIR4253, MIR4258, MIR4259, MIR4262, MIR4263, MIR4265, MIR4266, MIR4277, MIR4287, MIR4289, MIR4291, MIR4294, MIR4297, MIR4300HG, MIR4304, MIR4306, MIR4311, MIR4312, MIR4317, MIR432, MIR4323, MIR4421, MIR4427,
MIR4428, MIR4430, MIR4432HG, MIR4433B, MIR4434, MIR4435-2HG, MIR4436A, MIR4449, MIR4450, MIR4453HG, MIR4456, MIR4457, MIR4458HG, MIR4462, MIR4466, MIR4470, MIR4475, MIR4479, MIR4480, MIR4482, MIR4486, MIR4487, MIR4488, MIR4492, MIR4495,
MIR4498, MIR449C, MIR4500HG, MIR4504, MIR4508, MIR4512, MIR4519, MIR451B, MIR4520-2, MIR4521, MIR4522, MIR4526, MIR4533, MIR454, MIR4540, MIR455, MIR4634, MIR4636, MIR4638, MIR4639, MIR4642, MIR4646, MIR4653, MIR4654, MIR4659A,
MIR4659B, MIR4663, MIR4664, MIR4665, MIR4674, MIR4682, MIR4685, MIR4692, MIR4706, MIR4713HG, MIR4715, MIR4727, MIR4729, MIR4730, MIR4731, MIR4733, MIR4733HG, MIR4734, MIR4753, MIR4754, MIR4755, MIR4757, MIR4766, MIR4783, MIR4787,
MIR4790, MIR4795, MIR4797, MIR485, MIR487B, MIR495, MIR496, MIR4999, MIR499A, MIR499B, MIR5009, MIR503, MIR5088, MIR5089, MIR5091, MIR5092, MIR5094, MIR5100, MIR515-2, MIR517B, MIR5188, MIR5190, MIR5191, MIR5192, MIR5195,
MIR519A1, MIR526B, MIR543, MIR548AK, MIR548AL, MIR548AT, MIR548AU, MIR548AW, MIR548D1, MIR548F1, MIR548V, MIR548W, MIR548XHG, MIR548Z, MIR550A2, MIR550B2, MIR554, MIR5582, MIR5585, MIR5588, MIR5591, MIR5683, MIR5685, MIR5694, MIR5698,
MIR5700, MIR5702, MIR5708, MIR572, MIR573, MIR574, MIR575, MIR5787, MIR584, MIR595, MIR597, MIR600HG, MIR601, MIR6068, MIR6070, MIR6072, MIR6074, MIR6076, MIR6077, MIR6081, MIR6085, MIR609, MIR6090, MIR6124, MIR6131,
MIR615, MIR616, MIR618, MIR619, MIR623, MIR624, MIR625, MIR635, MIR647, MIR648, MIR6499, MIR6500, MIR6504, MIR654, MIR668, MIR6715A, MIR6715B, MIR6728, MIR6731, MIR6736, MIR6737, MIR6739, MIR6754, MIR6759, MIR6760,
MIR6780B, MIR6783, MIR6794, MIR6795, MIR6797, MIR6798, MIR6799, MIR6801, MIR6803, MIR6806, MIR6811, MIR6817, MIR6818, MIR6821, MIR6826, MIR6828, MIR6829, MIR6832, MIR6835, MIR6842, MIR6853, MIR6856, MIR6868, MIR6874, MIR6876,
MIR6888, MIR6891, MIR6894, MIR7-2, MIR7-3, MIR7-3HG, MIR7150, MIR7153, MIR7158, MIR7160, MIR744, MIR758, MIR760, MIR762, MIR762HG, MIR770, MIR7843, MIR7845, MIR7848, MIR7851, MIR7854, MIR8052, MIR8055, MIR8059, MIR8067,
MIR8071-1, MIR8075, MIR8083, MIR8089, MIR877, MIR887, MIR9-1, MIR9-1HG, MIR9-3HG, MIR93, MIR933, MIR941-1, MIR941-2, MIR941-3, MIR941-4, MIR941-5, MIR99AHG, MIRLET7D, MIRLET7G, MIRLET7I, MIRLET7IHG, MIS12, MIS18A-AS1, MIS18BP1, MISFA,
MITD1, MITF, MIX23, MIXL1, MKI67, MKKS, MKLN1, MKLN1-AS, MKNK1, MKRN1, MKRN2, MKRN3, MKRN7P, MKS1, MKX, MLC1, MLEC, MLF1, MLF1-DT, MLF2, MLH1, MLH3, MLKL, MLLT10, MLLT11,
MLLT6, MLN, MLNR, MLPH, MLX, MLXIP, MLXIPL, MLYCD, MMAB, MMACHC, MMACHCP1, MMADHC, MME, MMEL1, MMP11, MMP14, MMP15, MMP19, MMP2, MMP20, MMP20-AS1, MMP24, MMP24OS, MMP25, MMP3,
MMP7, MMP8, MMP9, MMRN2, MMS19, MMS22L, MMUT, MN1, MNAT1, MND1, MNDA, MNMIP1, MNS1, MNT, MNX1, MOAP1, MOB1A, MOB2, MOB3A, MOB3C, MOB4, MOCS1, MOCS2, MOCS2-DT, MOCS3,
MOG, MOGAT2, MOGS, MOK, MON1A, MON1B, MON2, MON2-AS1, MORC1, MORC2, MORC2-AS1, MORC3, MORF4L1, MORN1, MORN4, MORN5, MOS, MOSMO, MOSPD2, MOV10, MOV10L1, MOXD1, MPC1, MPC2, MPDU1,
MPDU1-AS1, MPDZ, MPG, MPHOSPH10, MPHOSPH10P1, MPHOSPH6, MPHOSPH9, MPI, MPIG6B, MPLKIP, MPND, MPO, MPP1, MPP2, MPP3, MPPE1, MPPE1P2, MPPED2, MPST, MPV17, MPV17L, MPV17L2, MPZ, MPZL1, MPZL2,
MPZL3, MR1, MRAP, MRAS, MRC2, MRE11, MREG, MRFAP1, MRFAP1L1, MRFAP1L2, MRGPRX3, MRLN, MRM1, MRM3, MRM3P1, MRM3P2, MRNIP, MRNIP-DT, MRO, MROH1, MROH2A, MROH2B, MROH3P, MROH5, MROH6,
MROH7, MROH8, MRPL1, MRPL10, MRPL11, MRPL13, MRPL14, MRPL15, MRPL16, MRPL17, MRPL18, MRPL19, MRPL2, MRPL20, MRPL20-AS1, MRPL21, MRPL22, MRPL24, MRPL27, MRPL2P1, MRPL3, MRPL30, MRPL32, MRPL33, MRPL34,
MRPL35, MRPL36, MRPL37, MRPL38, MRPL39, MRPL4, MRPL40, MRPL42, MRPL44, MRPL46, MRPL47, MRPL48, MRPL51, MRPL52, MRPL53, MRPL54, MRPL55, MRPL57P7, MRPL57P8, MRPL58, MRPL9, MRPS11, MRPS14, MRPS15, MRPS15P1,
MRPS16, MRPS16P3, MRPS18A, MRPS18B, MRPS18C, MRPS2, MRPS21, MRPS21P7, MRPS21P8, MRPS22, MRPS24, MRPS25, MRPS26, MRPS27, MRPS28, MRPS30, MRPS30-DT, MRPS31, MRPS31P5, MRPS33, MRPS34, MRPS35, MRPS5, MRPS6, MRPS7,
MRPS9, MRRF, MRS2, MRS2P1, MRTFA, MRTFA-AS1, MRTFB, MRTO4, MS4A13, MSANTD2, MSANTD2-AS1, MSANTD2P1, MSANTD3, MSANTD3-TMEFF1, MSANTD4, MSC, MSC-AS1, MSH2, MSH3, MSH4, MSH5, MSH5-SAPCD1, MSH6, MSI1, MSI2,
MSL1, MSL2, MSL3, MSL3P1, MSLN, MSMO1, MSMP, MSR1, MSRA, MSRB1, MSRB3, MSS51, MST1, MST1L, MSTO1, MSX1, MT-ATP6, MT-ATP8, MT-CO3, MT-CYB, MT-ND1, MT-ND2, MT-ND3, MT-ND4, MT-ND5,
MT-ND6, MT-RNR1, MT-RNR2, MT-TA, MT-TC, MT-TE, MT-TF, MT-TG, MT-TH, MT-TI, MT-TK, MT-TL1, MT-TL2, MT-TM, MT-TN, MT-TP, MT-TS1, MT-TS2, MT-TT, MT-TV, MT-TY, MT1B, MT1E, MT1G, MT1HL1,
MT1JP, MT1M, MT1P3, MT1X, MT2A, MT4, MTA1, MTA2, MTA3, MTAPP2, MTARC1, MTARC2, MTBP, MTCH1, MTCH2P3, MTCH2P4, MTCL1, MTCL2, MTCO1P31, MTCO2P32, MTCO3P12, MTCO3P16, MTCO3P46, MTCYBP27, MTCYBP28,
MTDH, MTDHP1, MTDHP2, MTDHP4, MTDHP5, MTERF1, MTERF2, MTERF3, MTERF4, MTF1, MTF2, MTFMT, MTFR1, MTFR1L, MTG2, MTHFD1, MTHFD1L, MTHFD2, MTHFD2P1, MTHFD2P3, MTHFD2P7, MTHFR, MTHFS, MTHFSD, MTIF2,
MTLN, MTMR10, MTMR11, MTMR12, MTMR2, MTMR3, MTMR7, MTMR9, MTMR9LP, MTND1P2, MTND1P34, MTND2P12, MTND2P7, MTND2P8, MTND3P10, MTND3P8, MTND4LP14, MTND4P21, MTND5P1, MTND5P11, MTND5P2, MTND5P34, MTND6P4, MTNR1B, MTO1,
MTOR, MTPAP, MTR, MTRES1, MTREX, MTRF1, MTRF1L, MTRF1LP1, MTRFR, MTRR, MTSS1, MTSS2, MTURN, MTUS1, MTUS1-DT, MTUS2, MTX1, MTX2, MUC12, MUC16, MUC17, MUC19, MUC20, MUC22, MUC5B,
MUCL3, MUL1, MUS81, MUSK, MUTYH, MVB12A, MVB12B, MVD, MVK, MVP, MX1, MX2, MXD1, MXD4, MXI1, MYADM, MYB, MYBBP1A, MYBL1, MYBL2, MYBPH, MYBPHL, MYC, MYCBP, MYCBP2-AS1,
MYCBPAP, MYCL, MYCN, MYCNOS, MYD88, MYDGF, MYEF2, MYEOV, MYG1, MYH1, MYH10, MYH11, MYH14, MYH16, MYH3, MYH7B, MYH9, MYHAS, MYL11, MYL12-AS1, MYL12A, MYL12B, MYL2, MYL3, MYL4,
MYL5, MYL6, MYL6B, MYL6B-AS1, MYL7, MYLIP, MYLK, MYLK2, MYLK3, MYNN, MYO10, MYO15A, MYO15B, MYO18A, MYO18B, MYO19, MYO1A, MYO1B, MYO1B-AS1, MYO1C, MYO1D, MYO1E, MYO1F, MYO1G, MYO1H,
MYO3A, MYO5A, MYO5B, MYO5C, MYO6, MYO7A, MYO7B, MYO9A, MYO9B, MYOCD, MYOF, MYOM1, MYOM2, MYOM3, MYOZ3, MYPN, MYSM1, MYT1L, MYZAP, MZT1, MZT2A, MZT2B, N4BP1, N4BP2, NAA10,
NAA15, NAA25, NAA30, NAA35, NAA38, NAA40, NAA50, NAA50P2, NAA60, NAAA, NAALAD2, NAALADL2, NAB1, NAB2, NABP1, NABP2, NACA, NACA2, NACA4P, NACAP5, NACC2, NADK2, NADK2-AS1, NADSYN1, NAE1,
NAF1, NAGA, NAGK, NAGLU, NAGPA, NAGPA-AS1, NAGS, NAIF1, NALCN, NALF1, NALT1, NAMPT, NAMPT-AS1, NAMPTP1, NAMPTP3, NANOG, NANOGP3, NANOGP8, NANOS1, NANP, NANS, NAP1L1, NAP1L1P1, NAP1L4, NAP1L4P3,
NAP1L5, NAP1L5P1, NAPA, NAPB, NAPEPLD, NAPG, NAPRT, NAPSA, NARF, NARF-AS2, NARS2, NASP, NAT10, NAT14, NAT16, NAT8, NAT9, NAV1, NAV2, NAV3, NAXD, NAXD-AS1, NAXE, NAXEP1, NBAS,
NBEA, NBEAL1, NBEAP4, NBN, NBPF1, NBPF10, NBPF11, NBPF12, NBPF14, NBPF15, NBPF17P, NBPF19, NBPF20, NBPF25P, NBPF3, NBPF9, NBR1, NBR2, NCALD, NCAM1, NCAM1-AS2, NCAM2, NCAN, NCAPD2, NCAPD3,
NCAPG, NCAPG2, NCAPH, NCAPH2, NCBP1, NCBP3, NCCRP1, NCDN, NCEH1, NCF4, NCK1, NCK1-DT, NCK2, NCKAP1, NCKAP1L, NCKAP5L, NCLN, NCOA1, NCOA2, NCOA3, NCOA4, NCOA5, NCOA5LP, NCOA6, NCOA7,
NCOR2, NCR1, NCR3LG1, NCS1, NCSTN, NDC1, NDC80, NDE1, NDEL1, NDFIP1, NDFIP2, NDFIP2-AS1, NDNF, NDOR1, NDRG1, NDRG2, NDRG3, NDRG4, NDST1, NDST2, NDST3, NDUFA10, NDUFA12, NDUFA12P1, NDUFA13,
NDUFA2, NDUFA3, NDUFA3P2, NDUFA3P4, NDUFA5, NDUFA6, NDUFA6-DT, NDUFA7, NDUFA8, NDUFA9, NDUFAF1, NDUFAF2, NDUFAF3, NDUFAF4, NDUFAF5, NDUFAF6, NDUFAF7, NDUFB1, NDUFB10P2, NDUFB11, NDUFB2, NDUFB2-AS1, NDUFB3, NDUFB4, NDUFB4P1,
NDUFB4P12, NDUFB4P6, NDUFB5, NDUFB7, NDUFB8P1, NDUFB8P2, NDUFB9, NDUFC1, NDUFC2, NDUFC2-KCTD14, NDUFS1, NDUFS2, NDUFS3, NDUFS5, NDUFS6, NDUFS7, NDUFS8, NDUFV1, NDUFV2, NDUFV2-AS1, NEAT1, NEB, NEBL, NECAB1, NECAB2,
NECAB3, NECAP1, NECTIN1, NECTIN1-AS1, NECTIN2, NECTIN3, NECTIN4, NEDD1, NEDD4, NEDD4L, NEDD8, NEDD8-MDP1, NEDD9, NEFHP2, NEFL, NEFM, NEIL1, NEK10, NEK11, NEK2, NEK2-DT, NEK3, NEK4, NEK6, NEK7,
NEK8, NEK9, NELFA, NELFB, NELFCD, NELFE, NELL2, NEMF, NEMP1, NEMP2, NEMP2-DT, NENFP1, NENFP3, NEO1, NEPRO-AS1, NET1, NETO2, NEU1, NEU2, NEU3, NEURL1, NEURL1-AS1, NEURL1B, NEURL2, NEURL3,
NEURL4, NEUROD1, NEUROG2, NEUROG2-AS1, NEXN, NF1, NF1P3, NF1P5, NF2, NFASC, NFAT5, NFATC2, NFATC3, NFATC4, NFE2, NFE2L1, NFE2L1-DT, NFE2L2, NFE2L3, NFE4, NFIA, NFIA-AS2, NFIB, NFIB-AS1, NFIC,
NFIL3, NFIX, NFKB1, NFKB2, NFKBIA, NFKBIB, NFKBID, NFKBIE, NFKBIL1, NFKBIZ, NFRKB, NFS1, NFU1, NFX1, NFXL1, NFYA, NFYB, NFYC, NGB, NGDN, NGEF, NGLY1, NGRNP4, NHEJ1, NHLRC1,
NHLRC2, NHLRC3, NHP2, NHSL1, NHSL3, NIBAN1, NIBAN2, NIBAN3, NICN1, NICOL1, NID1, NID2, NIF3L1, NIFK, NIFK-AS1, NIFKP1, NIFKP4, NIFKP5, NIFKP6, NIFKP8, NIM1K, NIN, NINJ2-AS1, NINL, NIPA1,
NIPA2, NIPAL1, NIPAL2, NIPAL3, NIPAL4, NIPBL, NIPSNAP2, NIPSNAP3A, NIPSNAP3B, NIT1, NKAIN1, NKAIN4, NKAPD1, NKAPL, NKAPP1, NKD1, NKD2, NKIRAS1, NKIRAS2, NKRF, NKTR, NKX2-1, NKX2-5, NKX2-8, NKX3-1,
NKX6-1, NLE1, NLGN1, NLGN2, NLK, NLN, NLRC3, NLRC5, NLRP1, NLRP10, NLRP11, NLRP14, NLRP2, NLRP3, NLRP4, NLRX1, NMB, NMD3, NME1, NME1-NME2, NME2, NME3, NME4, NME5, NME6,
NME7, NME8, NME9, NMNAT2, NMNAT3, NMRAL1, NMRK1, NMS, NMT1, NMT2, NMTRQ-TTG12-1, NMU, NMUR2, NNAT, NNT, NOA1, NOB1, NOC2LP1, NOC3L, NOCT, NOD1, NOD2, NODAL, NOG, NOL10,
NOL11, NOL12, NOL3, NOL4, NOL4L, NOL4L-DT, NOL6, NOL7, NOL8, NOLC1, NOM1, NOP14, NOP16, NOP2, NOP35P1, NOP53, NOP53-AS1, NOP56, NOP58, NOP9, NOPCHAP1, NORAD, NOS1, NOS1AP, NOS2,
NOS3, NOSIP, NOTCH1, NOTCH3, NOTCH4, NOTUM, NOX4, NOX5, NOXA1, NOXRED1, NPAP1P6, NPAS2, NPAS3, NPAS4, NPAT, NPB, NPC1, NPC2, NPDC1, NPEPPS, NPFFR1, NPHP1, NPHP3, NPHP3-ACAD11, NPHP3-AS1,
NPHP4, NPHS1, NPHS2, NPIPB2, NPL, NPLOC4, NPM1, NPM1P23, NPM1P25, NPM2, NPM3, NPPC, NPR1, NPR3, NPRL2, NPS, NPSR1, NPSR1-AS1, NPTN, NPTX1, NPTX2, NPW, NPY2R, NPY6R, NQO1,
NQO1-DT, NQO2, NQO2-AS1, NR1D2, NR1H2, NR1H3, NR1I2, NR1I3, NR2C1, NR2C2, NR2E1, NR2E3, NR2F1, NR2F1-AS1, NR2F2, NR2F2-AS1, NR2F6, NR3C1, NR4A1, NR4A2, NR4A3, NR5A1, NR5A2, NR6A1, NRAV,
NRBF2, NRBP1, NRBP2, NRCAM, NRDC, NRDE2, NREP, NREPP1, NRF1, NRG1, NRG2, NRG3, NRG3-AS1, NRG4, NRGN, NRIP2, NRIP3, NRIP3-DT, NRL, NRM, NRN1, NRP1, NRP2, NRROS, NRSN1,
NRSN2, NRSN2-AS1, NRTN, NRXN1, NRXN1-DT, NRXN2, NRXN2-AS1, NRXN3, NSA2, NSD1, NSD2, NSD3, NSDHL, NSFL1C, NSG1, NSG2, NSL1, NSMAF, NSMCE1, NSMCE1-DT, NSMCE2, NSMCE3, NSMCE4A, NSMF, NSRP1,
NSUN2, NSUN3, NSUN4, NSUN5, NSUN6, NSUN7, NT5C, NT5C1B, NT5C2, NT5C3A, NT5C3AP1, NT5C3B, NT5DC1, NT5DC2, NT5DC3, NT5E, NTAN1, NTAN1P2, NTAQ1, NTF3, NTM, NTMT1, NTMT2, NTN1, NTN3,
NTN4, NTNG1, NTNG2, NTPCR, NTRAS, NTRK1, NTRK2, NTRK3, NTSR2, NUAK1, NUB1, NUBP2, NUBPL, NUCB1, NUCB1-AS1, NUCB2, NUCKS1, NUCKS1P1, NUCLEOLIN, NUDC, NUDCD1, NUDCD2, NUDCD3, NUDT11, NUDT15,
NUDT16-DT, NUDT17, NUDT18, NUDT19, NUDT19P4, NUDT19P5, NUDT2, NUDT21, NUDT3, NUDT4, NUDT5, NUDT6, NUDT8, NUDT9, NUF2, NUFIP1, NUFIP2, NUGGC, NUMA1, NUMBL, NUP107, NUP133, NUP153, NUP155, NUP160,
NUP188, NUP205, NUP210, NUP210L, NUP210P1, NUP214, NUP35, NUP37, NUP42, NUP43, NUP54, NUP58, NUP62, NUP85, NUP88, NUP93, NUP98, NUPR1, NUPR2, NUS1, NUSAP1, NUTF2, NUTF2P4, NUTF2P5, NUTM2A-AS1,
NUTM2B-AS1, NVL, NXF1, NXN, NXNL2, NXPE3, NXPH3, NXPH4, NXT1, NYAP1, NYNRIN, OARD1, OAS2, OAS3, OASL, OASL2P, OAT, OAZ1, OAZ2, OAZ3, OBI1, OBI1-AS1, OBSCN, OBSCN-AS1, OBSL1,
OCA2, OCEL1, OCIAD1, OCLN, OCM, OCSTAMP, ODAD1, ODAD2, ODAD4, ODC1, ODF1, ODF2, ODF2L, ODF4, ODR4, OFD1P17, OGA, OGDH, OGDHL, OGFOD1, OGFOD2, OGFOD3, OGFR-AS1, OGFRL1, OGG1,
OGT, OIP5, OIP5-AS1, OIT3, OLA1, OLA1P2, OLAH, OLFM2, OLFM3, OLFML1, OLFML2A, OLFML2B, OLFML3, OLIG1, OLIG3, OLMALINC, ONECUT1, ONECUT2, OOEP, OOEP-AS1, OOEPP2, OPA1, OPALIN, OPCML, OPN3,
OPRL1, OPRM1, OPTN, OR10AD1, OR10AE3P, OR10AF1P, OR10AH1P, OR10G7, OR10J6P, OR11G1P, OR13C3, OR13E1P, OR13Z3P, OR1J1, OR1J2, OR1J4, OR1L6, OR2AM1P, OR2AQ1P, OR2B11, OR2H1, OR2M1P, OR2S1P, OR2T4, OR2V1,
OR2W1-AS1, OR4D11, OR4D5, OR4F13P, OR4K1, OR4K3, OR4N2, OR4S1, OR52B6, OR5A1, OR5J7P, OR6C1, OR6J1, OR7A19P, OR7A1P, OR7E103P, OR7E105P, OR7E106P, OR7E108P, OR7E109P, OR7E116P, OR7E117P, OR7E12P, OR7E130P, OR7E14P,
OR7E154P, OR7E156P, OR7E158P, OR7E159P, OR7E162P, OR7E19P, OR7E23P, OR7E28P, OR7E29P, OR7E2P, OR7E35P, OR7E38P, OR7E46P, OR7E47P, OR7E4P, OR7E59P, OR7E8P, OR7E91P, OR7M1P, OR8J2, OR8J3, ORAI1, ORAI2, ORAI3, ORC1,
ORC2, ORC3, ORC4, ORC5, ORC6, ORMDL1, ORMDL1P1, ORMDL2, ORMDL3, OS9, OSBP, OSBP2, OSBPL10, OSBPL10-AS1, OSBPL11, OSBPL1A, OSBPL3, OSBPL5, OSBPL6, OSBPL8, OSBPL9, OSCAR, OSCP1, OSER1, OSER1-DT,
OSGEP, OSGEPL1, OSGEPL1-AS1, OSGIN1, OSGIN2, OSMR, OSR1, OSR2, OST4, OSTC, OSTF1, OSTM1, OSTM1-AS1, OSTN-AS1, OTOF, OTOG, OTOP2, OTOP3, OTP, OTUD1, OTUD3, OTUD4, OTUD5, OTUD6B, OTUD6B-AS1,
OTUD7A, OTUD7B, OTULIN, OTULIN-DT, OTULINL, OTX1, OVCA2, OVGP1, OVOL2, OVOS2P, OXA1L, OXA1L-DT, OXCT1, OXGR1, OXLD1, OXNAD1, OXR1, OXSM, OXSR1, OXT, P2RX2, P2RX5, P2RX6, P2RX7, P2RY2,
P2RY6, P2RY8, P3H1, P3H2, P3H2-AS1, P3H3, P3H4, P3R3URF, P3R3URF-PIK3R3, P4HA1, P4HA2, P4HA3, P4HA3-AS1, P4HB, P4HTM, PA2G4, PAAF1, PABIR1, PABPC1, PABPC1L, PABPC4, PABPC5, PABPC5-AS1, PABPN1, PABPN1L,
PACC1, PACRG, PACRG-AS2, PACRGL, PACS1, PACS2, PACSIN1, PACSIN2, PACSIN3, PADI2, PADI4, PAFAH1B1, PAFAH1B2, PAFAH1B3, PAFAH2, PAG1, PAGE2B, PAGE4, PAGE4P1, PAH, PAIP1, PAIP2, PAIP2B, PAK1, PAK1IP1,
PAK2, PAK4, PAK5, PALB2, PALD1, PALM, PALM2, PALM2AKAP2, PALM2AKAP2-AS1, PALM3, PALS1, PALS2, PAM, PAM16, PAN2, PAN3, PANK1, PANK1-AS1, PANK2, PANK3, PANK3P1, PANX1, PANX3, PAOX, PAPLN,
PAPOLA, PAPOLG, PAPSS2, PAQR3, PAQR4, PAQR5, PAQR5-DT, PAQR9, PAQR9-AS1, PARAIL, PARD3, PARD3B, PARD6A, PARD6B, PARD6G-AS1, PARGP1, PARK7, PARL, PARLP1, PARLP2, PARP1, PARP10, PARP11, PARP12, PARP14,
PARP16, PARP1P1, PARP2, PARP4P3, PARP6, PARP8, PARP9, PARPBP, PARS2, PARVA, PARVB, PARVG, PASK, PATE4, PATL1, PATL1-DT, PATL2, PAWR, PAX2, PAX4, PAX5, PAX6, PAX9, PAXBP1, PAXBP1-AS1,
PAXIP1, PAXIP1-DT, PBK, PBLD, PBRM1, PBX1, PBX2, PBX3, PBXIP1, PC, PCARE, PCAT7, PCBD1, PCBD2, PCBP1, PCBP1-AS1, PCBP2, PCBP2P3, PCBP3, PCBP4, PCCA, PCCB, PCDH1, PCDH15, PCDH7,
PCDH8, PCDH9, PCDHA11, PCDHA4, PCDHAC1, PCDHAC2, PCDHB1-AS1, PCDHB2, PCDHGA3, PCDHGA5, PCDHGA7, PCDHGA8, PCDHGA9, PCDHGB2, PCDHGB4, PCDHGB7, PCDHGB8P, PCED1A, PCED1B, PCED1B-AS1, PCF11, PCGF1, PCGF2, PCGF3, PCGF5,
PCGF6, PCHILR, PCID2, PCIF1, PCK1, PCLAF, PCLO, PCMT1, PCMTD1, PCNAP4, PCNP, PCNPP2, PCNT, PCNX1, PCNX2, PCNX3, PCNX4, PCNX4-DT, PCOLCE2, PCOTH, PCP4, PCSK1, PCSK4, PCSK5, PCSK6,
PCSK6-AS1, PCSK7, PCSK9, PCTP, PCYOX1, PCYOX1L, PCYT1A, PDAP1, PDCD10, PDCD11, PDCD2, PDCD2L, PDCD4, PDCD5, PDCD6, PDCD6IP, PDCD6IPP2, PDCD7, PDCL, PDCL2, PDCL3, PDE11A, PDE1B, PDE1C, PDE2A,
PDE3A, PDE3B, PDE4A, PDE4B, PDE4C, PDE4D, PDE4D-AS1, PDE4DIP, PDE4DIPP6, PDE5A, PDE6D, PDE7A, PDE7B, PDE7B-AS1, PDE8A, PDE8B, PDE9A, PDF, PDGFA, PDGFB, PDGFD, PDGFRA, PDGFRB, PDHA1, PDHA2,
PDHB, PDHX, PDIA2, PDIA3, PDIA4, PDIA5, PDIA6, PDIK1L, PDK1, PDK2, PDK3, PDK4, PDLIM1, PDLIM4, PDLIM5, PDLIM7, PDP1, PDP2, PDPK1, PDPN, PDPR, PDPR2P, PDRG1, PDS5A, PDS5B,
PDSS1, PDSS2, PDX1, PDXDC1, PDXK, PDYN, PDYN-AS1, PDZD2, PDZD4, PDZD7, PDZD8, PDZD9, PDZK1, PDZK1IP1, PDZRN3, PEA15, PEAK1, PEAR1, PEBP4, PEBP4-AS1, PECAM1, PECR, PEDS1, PEDS1-UBE2V1, PEF1,
PEG10, PELI1, PELI2, PELI3, PELO, PELO-AS1, PELP1, PELP1-DT, PENK, PEPD, PER1, PER2, PER3, PERP, PES1, PEX1, PEX11B, PEX11G, PEX12, PEX13, PEX14, PEX16, PEX19, PEX2, PEX26,
PEX3, PEX39, PEX5, PEX5L, PEX7, PFAS, PFDN2, PFDN4, PFDN5, PFDN6, PFKFB2, PFKFB3, PFKFB3-AS1, PFKFB4, PFKL, PFKM, PFKP, PFKP-DT, PFN1, PFN1P2, PFN2, PFN3, PFN4, PGA3, PGA5,
PGAM1, PGAM1P11, PGAM1P5, PGAM1P6, PGAP1, PGAP2, PGAP3, PGAP4, PGBD1, PGBD2, PGBD4, PGBD5, PGC, PGCKA1, PGD, PGF, PGGHG, PGK1, PGLS, PGLS-DT, PGLYRP3, PGLYRP4, PGM2L1, PGM3, PGM5,
PGM5P2, PGM5P3-AS1, PGPEP1, PGPEP1L, PGR, PGRMC2, PGS1, PHACTR1, PHACTR2, PHACTR2-AS1, PHACTR3, PHACTR3-AS1, PHACTR4, PHAF1, PHAX, PHB1, PHB1P9, PHC1, PHC2, PHC3, PHETA1, PHETA2, PHEX-AS1, PHF1, PHF10,
PHF11, PHF12, PHF13, PHF14, PHF19, PHF20, PHF20L1, PHF21A, PHF21B, PHF23, PHF24, PHF3, PHF5A, PHF6, PHF7, PHF8, PHGDH, PHGR1, PHIP, PHKA2, PHKB, PHKG1, PHKG2, PHLDA1, PHLDA3,
PHLDB1, PHLDB2, PHLDB3, PHLPP2, PHOSPHO2, PHOX2B, PHOX2B-AS1, PHPT1, PHRF1, PHTF1, PHTF2, PHYH, PHYHD1, PHYHIPL, PHYKPL, PI16, PI3, PI4K2A, PI4K2B, PI4KA, PI4KB, PIANP, PIAS1, PIAS2, PIAS3,
PIAS4, PIBF1, PICALM, PICART1, PICSAR, PIDD1, PIERCE1, PIEZO1, PIEZO2, PIF1, PIGB, PIGBOS1, PIGC, PIGG, PIGH, PIGK, PIGM, PIGN, PIGO, PIGO-AS1, PIGP, PIGPP4, PIGR, PIGS, PIGT,
PIGU, PIGUP1, PIGV, PIGX, PIGZ, PIH1D2, PIK3AP1, PIK3C2A, PIK3C2B, PIK3CA, PIK3CA-DT, PIK3CB, PIK3CD, PIK3CD-AS1, PIK3CG, PIK3IP1, PIK3R1, PIK3R3, PIK3R4, PIK3R5, PIK3R5-DT, PIK3R6, PIKFYVE, PILRA, PILRB,
PIM1, PIMREG, PIN1, PIN1-DT, PINK1, PINLYP, PINX1, PIP, PIP4K2B, PIP4K2C, PIP4P1, PIP4P2, PIP5K1A, PIP5K1B, PIP5KL1, PIPOX, PIPSL, PIR, PISD, PITHD1, PITPNA, PITPNA-AS1, PITPNB, PITPNC1, PITPNM1,
PITPNM2, PITPNM2-AS1, PITRM1, PITX1, PITX1-AS1, PITX2, PIWIL1, PIWIL2, PIWIL4, PIWIL4-AS1, PJA2, PJVK, PKD1, PKD1L1, PKD1L1-AS1, PKD1L2, PKD1P6, PKD2, PKD2L2, PKDCC, PKDREJ, PKHD1L1, PKIA, PKIA-AS1, PKIB,
PKIG, PKM, PKMYT1, PKN1, PKN2, PKN3, PKNOX1, PKNOX2, PKNOX2-AS1, PKNOX2-DT, PKP1, PKP2, PKP3, PKP4, PKP4-AS1, PLA2G10P1, PLA2G12A, PLA2G12B, PLA2G15, PLA2G1B, PLA2G2D, PLA2G4B, PLA2G4C, PLA2G4E, PLA2G4E-AS1,
PLA2G6, PLA2G7, PLAA, PLAAT1, PLAAT3, PLAAT5, PLAC8, PLAG1, PLAGL1, PLAGL2, PLAT, PLAU, PLAUR, PLB1, PLBD1, PLBD1-AS1, PLBD2, PLCB2, PLCB3, PLCB4, PLCD1, PLCD3, PLCD4, PLCE1-AS2, PLCG1,
PLCH1, PLCL1, PLCXD1, PLCXD3, PLD1, PLD2, PLD3, PLD5, PLEC, PLEK2, PLEKHA1, PLEKHA2, PLEKHA3, PLEKHA4, PLEKHA5, PLEKHA6, PLEKHA7, PLEKHA8, PLEKHA8P1, PLEKHB1, PLEKHB2, PLEKHF1, PLEKHF2, PLEKHG1, PLEKHG2,
PLEKHG3, PLEKHG4, PLEKHG4B, PLEKHG5, PLEKHH1, PLEKHH2, PLEKHH3, PLEKHM1, PLEKHM1P1, PLEKHM3, PLEKHO1, PLEKHO2, PLGRKT, PLIN1, PLIN2, PLIN4, PLIN5, PLK1, PLK3, PLK4, PLK5, PLLP, PLOD2, PLOD3, PLPBP,
PLPP1, PLPP2, PLPP3, PLPP4, PLPP5, PLPPR1, PLPPR2, PLPPR3, PLPPR4, PLPPR5-AS1, PLS1, PLSCR1, PLSCR2, PLSCR3, PLSCR4, PLTP, PLXDC1, PLXNA2, PLXNA4, PLXNB2, PLXNC1, PLXNC1-AS1, PLXND1, PM20D1, PMAIP1,
PMEL, PMEPA1, PMFBP1, PML, PMP22, PMPCA, PMS1, PMS2, PMS2CL, PMS2P3, PMS2P4, PNCK, PNKP, PNLDC1, PNLIPRP1, PNMA1, PNMA2, PNMA3, PNMA5, PNMA8A, PNMA8C, PNMT, PNN, PNO1, PNP,
PNPLA1, PNPLA2, PNPLA3, PNPLA6, PNPLA8, PNPO, PNPT1, PNRC1, PNRC1-DT, PNRC2, POC5, PODNL1, PODXL, PODXL2, POFUT1, POFUT2, POFUT3, POFUT4, POGK, POGLUT1, POGLUT3, POGZ, POLA2, POLB, POLD2,
POLD3, POLD4, POLDIP2, POLE, POLE2, POLE4, POLE4P1, POLG, POLG-DT, POLG2, POLH, POLK, POLL, POLM, POLN, POLR1A, POLR1B, POLR1C, POLR1F, POLR1G, POLR1H, POLR1HASP, POLR2B, POLR2C, POLR2D,
POLR2F, POLR2G, POLR2H, POLR2I, POLR2J, POLR2J3-UPK3BL2, POLR2J4, POLR2LP1, POLR2M, POLR3A, POLR3B, POLR3C, POLR3DP1, POLR3E, POLR3F, POLR3G, POLR3GL, POLR3H, POM121, POM121C, POM121L2, POMGNT1, POMK, POMP, POMT1,
POMT2, POMZP3, PON1, PON2, PON3, POP1, POP4, POP5, POPDC1, POPDC1-AS1, POPDC3, POR, POT1, POTEA, POTEC, POTEH, POU2AF1, POU2AF3, POU2F1, POU2F2, POU2F3, POU3F1, POU4F1, POU6F1, POU6F2,
POU6F2-AS1, PPA1, PPA2, PPAN, PPAN-P2RY11, PPARA, PPARD, PPARG, PPARGC1A, PPARGC1B, PPATP1, PPBPP1, PPCDC, PPCS, PPDPF, PPDPFL, PPFIA1, PPFIA2, PPFIA2-AS1, PPFIA3, PPFIA4, PPFIBP1, PPFIBP2, PPHLN1, PPIA,
PPIAP10, PPIAP30, PPIAP46, PPIAP49, PPIAP51, PPIAP56, PPIAP64, PPIAP84, PPIB, PPIC, PPID, PPIE, PPIEL, PPIF, PPIG, PPIH, PPIL1, PPIL2, PPIL3, PPIL6, PPIP5K2, PPL, PPM1A, PPM1B, PPM1D,
PPM1E, PPM1F, PPM1G, PPM1H, PPM1J, PPM1K, PPM1K-DT, PPM1L, PPM1M, PPM1N, PPME1, PPOX, PPP1CA, PPP1CB, PPP1CC, PPP1R10, PPP1R11, PPP1R12A, PPP1R12A-AS1, PPP1R12B, PPP1R13B, PPP1R13B-DT, PPP1R13L, PPP1R14A, PPP1R14B,
PPP1R14B-AS1, PPP1R14C, PPP1R14D, PPP1R15B, PPP1R16A, PPP1R16B, PPP1R17, PPP1R18, PPP1R1AP1, PPP1R1C, PPP1R2, PPP1R21, PPP1R26, PPP1R26-AS1, PPP1R27, PPP1R2B, PPP1R2C, PPP1R35, PPP1R35-AS1, PPP1R36, PPP1R37, PPP1R3A, PPP1R3B, PPP1R3B-AS1, PPP1R3C,
PPP1R3D, PPP1R3E, PPP1R42, PPP1R7, PPP1R8, PPP1R9A, PPP1R9A-AS1, PPP2CA, PPP2CB, PPP2R1A, PPP2R1B, PPP2R2A, PPP2R2B, PPP2R2C, PPP2R2D, PPP2R3A, PPP2R3B, PPP2R3C, PPP2R5A, PPP2R5B, PPP2R5C, PPP2R5D, PPP3CA, PPP3CA-DT, PPP3CB-AS1,
PPP3CC, PPP3R1, PPP4R1, PPP4R2, PPP4R3A, PPP4R3B, PPP4R4, PPP5C, PPP5D1P, PPP6C, PPP6R1, PPP6R3, PPRC1, PPT1, PPT2, PPT2-EGFL8, PPWD1, PPY, PRAC1, PRAC2, PRADC1, PRAG1, PRAME, PRANCR, PRC1,
PRCC, PRCD, PRCP, PRCPP1, PRDM1, PRDM10, PRDM10-DT, PRDM11, PRDM13, PRDM14, PRDM15, PRDM16, PRDM16-DT, PRDM2, PRDM4, PRDM5, PRDM6, PRDM6-AS1, PRDM7, PRDM8, PRDM8-AS1, PRDM9, PRDX1, PRDX2, PRDX3,
PRDX5, PRDX6, PRDX6-AS1, PREB, PRECSIT, PRELID1, PRELID1P1, PRELID1P7, PRELID2, PRELID3A, PRELID3B, PRELID3BP4, PRELID3BP5, PREP, PREP-AS1, PREPL, PREX1, PREX2, PRH1, PRH1-PRR4, PRICKLE1, PRICKLE2, PRIM1, PRIM2, PRIMA1
